Relations of Homo sapiens KLK4 in curated interaction databases, through Pathway Commons

KLK4 interacts with BCL2L12 (BioGRID) [PMID 33961781]; HLA-DRA (IntAct/BioGRID) [PMID 26186194, 28514442]; HNRNPL (BioGRID) [PMID 28611215]; KCNIP4 (IntAct/BioGRID) [PMID 28514442, 33961781]; SERPINA1 (BioGRID) [PMID 33961781]; SERPINA3 (HPRD) [PMID 11735417]; SHBG (BIND/BioGRID/HPRD) [PMID 15862967]; SPINK2 (IntAct) [PMID 31391482]; TYRO3 (IntAct/BioGRID) [PMID 25416956]; ZBTB16 (BioGRID) [PMID 23798432].